Set: FEXAGRATINIB
Species: Homo sapiens
Database: Harmonizome dataset DGIdb Drug Targets 2026
Link: https://dgidb.org/results?searchType=drug&searchTerms=FEXAGRATINIB
Set type: drug
Association: protein-drug associations by data aggregation and curation
Measurement: association by data aggregation

Genes (10):
FGFR2, FGFR1, FGFR3, HRAS, FGFR4, AKT2, AKT3, IGF1R, AKT1, KDR
